SC-372 (RELA)
Homo sapiens, Harmonizome dataset NURSA Protein Complexes

Set type: protein complex
Association: protein-protein complex associations by identification of protein in complex recovered using IP-MS
Measurement: protein complex by immuno-precipitation followed by mass spectrometry

Genes (257):
TUBA1C, TLE3, HSP90AA1, LUC7L, STIP1, IARS1, PPFIBP1, TCP1, RRM2, ARFGAP2, HSF1, PCBP2, TNIP1, RPS14, KARS1, PER3, ATG2A, SEC16A, NIBAN3, IPO7, HNRNPUL2, HSPA1A, TRIM21, MAP7, TLN1,
ZSWIM8, RACGAP1, NAPEPLD, RELB, CCDC22, NFKBIA, SEH1L, CAD, GTF2I, CNOT3, NBEAL2, EHBP1L1, HNRNPU, NUP153, TRIP11, HRNR, ARHGAP45, TRIP13, EIF3CL, RBM25, TUBB2A, KPNA2, HSPA1L, HSPA2, RUVBL2,
NFKBIB, CSTA, NUP205, DNM1L, UGT1A6, DNAJA1, HSPA8, TANC1, AIMP1, HSPA4L, MCC, SNRNP200, ACTG2, ALDOA, CDC5L, PATL1, RIN1, EEF1A2, TUBA3E, NUP214, LRRFIP1, CDK5RAP2, KIF14, CEP44, RPS19,
TUBB3, COPG1, CKAP5, USO1, KIF1C, SQSTM1, WNK1, CCT3, ANXA2, MYH9, HSPA1B, YWHAE, TUBB4B, CNOT12, EEF1D, CCAR2, INF2, NUP107, PRDX1, AKAP10, CLASP1, ANKS1A, RFC4, NUMA1, MAGED2,
TRIM29, NUCLEOLIN, SPICE1, TUBB, DNMBP, WDR45, CCT4, NFKB1, SYCP2L, IKBKB, RPL11, UBA52, TKT, CCT7, CCT2, TEX55, ACTG1, NLRX1, NCOA3, SND1, GOLGA1, NFKBIE, HSPH1, RARS1, HAUS6,
HCFC1, FLII, PDXDC1, DIAPH3, LRRC40, CCT5, SPAG5, ACTA2, STRN, EEF1A1, SCYL2, RPLP2, ABCF1, FILIP1, COPZ1, MAP2K7, YBX1, MAP2K2, CLASP2, ARMH1, RPL23A, LMNA, PCBP1, HSPA9, EIF4G1,
CCT8, PSMA5, FADD, HSPA4, PCMTD1, LARS1, DHX9, CCT6A, HSPA5, CD9, LOC100128088, FASN, SCRIB, PDE4DIP, FLG2, TUBB2B, AKAP11, SFPQ, APOL2, HSP90AB1, SMC2, HSPB1, RPL22, EIF4A2, BAG6,
GOLGA4, TUBB6, DDI2, PUM1, CHUK, CTTNBP2NL, CASP14, RPL29, PPP2CB, COG5, BAG3, CNN3, MYL6, CSTF2, KLF15, EIF3E, PSMD11, DDB1, CEP170, DARS1, CLTC, PLIN3, TANGO6, DYNC1H1, DCD,
VIM, CNOT1, POLR3A, GAPDH, TJP2, PHGDH, RPLP0, ERBIN, HSPA6, MARS1, MUC16, PCBP3, ZC3HAV1, ARHGEF1, POLDIP3, MAP2K1, TRAFD1, HSPD1, KIF5B, REL, VPS13C, DYNC1LI1, NDRG1, FCRL3, PUF60,
RPL13, IQGAP1, EPRS1, FLYWCH2, PRKDC, IGF2BP1, AIP, UBA5, BAG2, NFKB2, DOCK2, NCAPG, CNOT2, IKBKG, EEF1G, CAPZB, KPNB1, HNRNPAB, RRN3, HNRNPA1, NAP1L4, BUB1B, PSMC2, GIGYF2, RFC3,
EDC4, KIF11, SAR1B, TNIP2, GAPVD1, SCFD1, RELA
